Organism: Homo sapiens
Source: Harmonizome dataset PFOCR Pathway Figure Associations 2023
Set type: pathway

Genes (8):
- BDNF (brain derived neurotrophic factor)
- TRPC3 (transient receptor potential cation channel subfamily C member 3)
- TRPC6 (transient receptor potential cation channel subfamily C member 6)
- DCC (DCC netrin 1 receptor)
- NGF (nerve growth factor)
- MAG (myelin associated glycoprotein)
- TRPC1 (transient receptor potential cation channel subfamily C member 1)
- SEMA3A (semaphorin 3A)

Gene set: PMC3133775__F2
Second messengers and membrane trafficking direct and organize growth cone steering (Pathway Figure Optical Character Recognition, )
Study: PMC3133775
Link: https://pfocr.wikipathways.org/figures/PMC3133775__F2.html
